Organism: Homo sapiens
Source: Harmonizome dataset Sanger Dependency Map Cancer Cell Line Proteomics
Set type: cell line
Association: gene-cell line associations by differential expression of genes across cell lines
Measurement: protein expression by mass spectrometry

Higher abundance (98):
- ABAT (4-aminobutyrate aminotransferase)
- ACYP1 (acylphosphatase 1)
- AKAP8L (A-kinase anchoring protein 8 like)
- APOM (apolipoprotein M)
- ATP6V1H (ATPase H+ transporting V1 subunit H)
- B3GAT3 (beta-1,3-glucuronyltransferase 3)
- BANF1 (barrier to autointegration nuclear assembly factor 1)
- BCL2L1 (BCL2 like 1)
- BRAP (BRCA1 associated protein)
- BRD4 (bromodomain containing 4)
- BRD8 (bromodomain containing 8)
- BSDC1 (BSD domain containing 1)
- C8orf82 (chromosome 8 open reading frame 82)
- CAP1 (cyclase associated actin cytoskeleton regulatory protein 1)
- CBX1 (chromobox 1)
- CC2D1A (coiled-coil and C2 domain containing 1A)
- CCAR2 (cell cycle and apoptosis regulator 2)
- CDCA8 (cell division cycle associated 8)
- CENPB (centromere protein B)
- COL12A1 (collagen type XII alpha 1 chain)
- COPG2 (coat protein complex I subunit gamma 2)
- CPSF7 (cleavage and polyadenylation specific factor 7)
- CTPS1 (CTP synthase 1)
- DDAH2 (DDAH family member 2, ADMA-independent)
- DDX39A (DExD-box helicase 39A)
- DEK (DEK proto-oncogene)
- DHX15 (DEAH-box helicase 15)
- DNASE2 (deoxyribonuclease 2, lysosomal)
- ELAVL1 (ELAV like RNA binding protein 1)
- ENPP4 (ectonucleotide pyrophosphatase/phosphodiesterase 4)
- EPB41 (erythrocyte membrane protein band 4.1)
- F5 (coagulation factor V)
- FN3KRP (fructosamine 3 kinase related protein)
- GNL1 (G protein nucleolar 1)
- GPT2 (glutamic--pyruvic transaminase 2)
- GUK1 (guanylate kinase 1)
- HINT2 (histidine triad nucleotide binding protein 2)
- HMG20B (high mobility group 20B)
- HNRNPR (heterogeneous nuclear ribonucleoprotein R)
- HP1BP3 (heterochromatin protein 1 binding protein 3)
- HPSE (heparanase)
- HSDL1 (hydroxysteroid dehydrogenase like 1)
- HYOU1 (hypoxia up-regulated 1)
- INPPL1 (inositol polyphosphate phosphatase like 1)
- ITIH2 (inter-alpha-trypsin inhibitor heavy chain 2)
- KDM1A (lysine demethylase 1A)
- KIF13B (kinesin family member 13B)
- LAMP1 (lysosome associated membrane protein 1)
- LOC100653005
- LOC101060177
- LOC105376171
- LOC442389
- LSM14B (LSM family member 14B)
- MGAT5 (alpha-1,6-mannosylglycoprotein 6-beta-N-acetylglucosaminyltransferase)
- MTMR9 (myotubularin related protein 9)
- MYO7A (myosin VIIA)
- NFIB (nuclear factor I B)
- NFYC (nuclear transcription factor Y subunit gamma)
- OSBP (oxysterol binding protein)
- PABPC3 (poly(A) binding protein cytoplasmic 3)
- PABPC4 (poly(A) binding protein cytoplasmic 4)
- PEF1 (penta-EF-hand domain containing 1)
- PIN1 (peptidylprolyl cis/trans isomerase, NIMA-interacting 1)
- PIP4K2B (phosphatidylinositol-5-phosphate 4-kinase type 2 beta)
- PIP4K2C (phosphatidylinositol-5-phosphate 4-kinase type 2 gamma)
- POLR1A (RNA polymerase I subunit A)
- POLR2A (RNA polymerase II subunit A)
- PPIE (peptidylprolyl isomerase E)
- PPT1 (palmitoyl-protein thioesterase 1)
- PRKRA (protein activator of interferon induced protein kinase EIF2AK2)
- PSIP1 (PC4 and SRSF1 interacting protein 1)
- PTPN11 (protein tyrosine phosphatase non-receptor type 11)
- PTRHD1 (peptidyl-tRNA hydrolase domain containing 1)
- QSOX2 (quiescin sulfhydryl oxidase 2)
- RBPJ (recombination signal binding protein for immunoglobulin kappa J region)
- RCC2 (regulator of chromosome condensation 2)
- RFC1 (replication factor C subunit 1)
- RING1 (ring finger protein 1)
- RTN3 (reticulon 3)
- SAMD1 (sterile alpha motif domain containing 1)
- SDAD1 (SDA1 domain containing 1)
- SERINC1 (serine incorporator 1)
- SFXN2 (sideroflexin 2)
- SMARCB1 (SWI/SNF related BAF chromatin remodeling complex subunit B1)
- SMARCC2 (SWI/SNF related BAF chromatin remodeling complex subunit C2)
- SMS (spermine synthase)
- SNX15 (sorting nexin 15)
- SRSF4 (serine and arginine rich splicing factor 4)
- SUPT16H (SPT16 homolog, facilitates chromatin remodeling subunit)
- TARDBP (TAR DNA binding protein)
- TMED1 (transmembrane p24 trafficking protein 1)
- TRIT1 (tRNA isopentenyltransferase 1)
- TUBB2B (tubulin beta 2B class IIb)
- TUT1 (terminal uridylyl transferase 1, U6 snRNA-specific)
- UBE2D3 (ubiquitin conjugating enzyme E2 D3)
- UBR4 (ubiquitin protein ligase E3 component n-recognin 4)
- ZBTB21 (zinc finger and BTB domain containing 21)
- ZWILCH (zwilch kinetochore protein)

Lower abundance (100):
LMNA, RRP1B, ACAA1, AKAP6, PMPCA, HLTF, SLC29A2, VDAC1, CHCHD1, FCF1, CTSC, ERAL1, RMDN3, TAGLN2, MTND2P3, MRPS18C, WDPCP, AP2A1, RPAP2, TIFA, TYMS, SPARC, RHOC, CKAP2, BCL9L,
RMND5A, SYPL1, MYT1, LAD1, GRPEL1, PPOX, PMPCB, SLC38A10, EMD, MED12, MTERF3, KRT85, RSL1D1, S100A11, RABGGTB, UBXN2A, CLPX, DHX37, C1orf226, PDLIM5, RAB8B, VKORC1L1, MGST1, CHD1L, C20orf204,
CDK12, H2AC3P, CWC25, CD151, MCCC1, LRRC59, TCOF1, TBC1D22A, ADIRF, STXBP3, QKI, GTPBP4, RFX5, PDCL3, CLCC1, AAK1, SNAP23, PDCD2L, RAB13, RRP1, CXCR4, PABPC1, SHC1, ATAD3A, UTP14A,
TRMU, LRPAP1, PPM1L, ATAD3B, GPX8, INTS3, MPRIP, NOP16, CAPZA1, IKBKB, GNL3, LRRC37A5P, MED29, GSTCD, COMMD1, NDUFAF2, TMEM214, GNG2, MRRF, WDR36, POLR1E, LOC105375357, MRPS10, NSDHL, NAT10

Gene list: NCI-H1836
cell line derived from Small Cell Lung Carcinoma Tumour (Cell Model Passports, SIDM00770)
Link: https://cellmodelpassports.sanger.ac.uk/passports/SIDM00770
